Organism: Macaca mulatta
Source: Gene Ontology annotations
Aspect: cellular component
Evidence codes: IBA biological aspect of ancestor; IEA electronic annotation

Genes annotated directly (4):
- H9H3U9: part of, IBA; IEA
- RNASEH2A: part of, IEA; IBA
- RNASEH2B: part of, IBA; IEA
- RNASEH2C: part of, IEA; IBA

GO term: ribonuclease H2 complex
A protein complex that possesses ribonuclease H activity, in which the catalytic subunit is a member of the RNase H2 (or HII) class. For example, in Saccharomyces the complex contains Rnh201p, Rnh202p and Rnh203p.
Identifier: GO:0032299
Synonyms: RNase H2 complex
Parent terms: is a intracellular protein-containing complex; is a catalytic complex
